Organism: Homo sapiens
Source: Alliance of Genome Resources disease annotations
Evidence codes: IAGP association of genotype and phenotype

Associated genes (1):
- TRAC (T cell receptor alpha constant): implicated, IAGP

Disease: immunodeficiency 7
A T cell deficiency characterized by decreased or absent CD3+ T cells with TCR-alpha/beta expression, immune dysregulation, recurrent infections, and failure to thrive that has material basis in homozygous or compound heterozygous mutation in the TRAC gene on chromosome 14q11.2.
Identifier: DOID:0111977
Synonyms: IMD7; immunodeficiency 7, TCR-alpha/beta deficient; T-Cell Receptor-Alpha/Beta Deficiency; TCR-alpha/beta deficiency; TCR-alpha-beta-positive T-cell deficiency
Parent terms: is a autosomal recessive disease; is a T cell deficiency; is a leukocyte disease
